Relations of Homo sapiens TBC1D24 in curated interaction databases, through Pathway Commons

TBC1D24 interacts with ACBD7 (IntAct/BioGRID) [PMID 28514442, 33961781]; ADAT3 (BioGRID) [PMID 33961781]; ARF6 (IntAct) [PMID 20727515]; ATP6V1B1 (BioGRID) [PMID 33961781]; ATP6V1B2 (BioGRID) [PMID 33961781]; ATP6V1D (BioGRID) [PMID 33961781]; ATP6V1G1 (BioGRID) [PMID 33961781]; CUL3 (BioGRID) [PMID 26344197]; DOCK3 (BioGRID) [PMID 33961781]; FGB (IntAct/BioGRID) [PMID 28514442, 33961781]; GNG2 (BioGRID) [PMID 33961781]; GPAM (BioGRID) [PMID 33961781]; HRAS (BioGRID) [PMID 30639242]; MAPT (IntAct) [PMID 35063084]; NFKBIA (IntAct/BioGRID) [PMID 26186194, 28514442, 33961781]; NTRK3 (IntAct/BioGRID) [PMID 28514442, 33961781]; OR5H1 (BioGRID) [PMID 33961781]; PALS1 (IntAct) [PMID 33060197]; POU3F1 (BioGRID) [PMID 33961781]; PRKN (BioGRID) [PMID 35256949, 35509820]; PRNP (IntAct/BioGRID) [PMID 29791485]; RASSF8 (IntAct/BioGRID) [PMID 26496610]; RNF4 (BioGRID) [PMID 29180619]; S1PR4 (IntAct/BioGRID) [PMID 28514442, 33961781]; SDHD (BioGRID) [PMID 33961781].
TBC1D24 interacts with SLC6A5 (IntAct/BioGRID) [PMID 28514442]; TCEAL2 (BioGRID) [PMID 33961781]; TENT5A (IntAct/BioGRID) [PMID 26496610]; TLR1 (IntAct/BioGRID) [PMID 28514442]; TMEM185A (IntAct/BioGRID) [PMID 26186194, 28514442, 33961781]; TNFAIP3 (IntAct/BioGRID) [PMID 28514442, 33961781]; TOP3B (BioGRID) [PMID 35748872]; TRIM25 (BioGRID) [PMID 29117863]; TRIM67 (BioGRID) [PMID 36215168].